microtubule plus-end
Xenopus laevis, Gene Ontology annotations

The growing (plus) end of a microtubule. In vitro, microtubules polymerize more quickly at the plus end than at the minus end. In vivo, microtubule growth occurs only at the plus end, and the plus end switches between periods of growth and shortening, a behavior known as dynamic instability.

Identifier: GO:0035371
Synonyms: growing microtubule plus end; microtubule plus end
Parent terms: is a microtubule end
Aspect: cellular component
Evidence codes: ISS sequence or structural similarity

Genes annotated directly (2):
- kif2c.S (kinesin family member 2C S homeolog): located in, ISS
- dctn1.L (dynactin subunit 1 L homeolog): located in, ISS
